Organism: Arabidopsis thaliana
Source: Gene Ontology annotations
Aspect: biological process
Evidence codes: IMP mutant phenotype

Genes annotated directly (1):
- GGT2 (gamma-glutamyl transpeptidase 2): acts upstream of or within, IMP PMID:20959624

GO term: glutathione transmembrane transport
A process in which glutathione is transported across a membrane.
Identifier: GO:0034775
Synonyms: glutathione membrane transport; transmembrane glutathione transport
Parent terms: is a glutathione transport; is a tripeptide transmembrane transport
